acetylcholine uptake
Gallus gallus, Gene Ontology annotations

The directed movement of acetylcholine into a cell, typically presynaptic neurons or glial cells. Acetylcholine is a major neurotransmitter and neuromodulator both in the central and peripheral nervous systems. It also acts as a paracrine signal in various non-neural tissues.

Identifier: GO:0051630
Synonyms: acetylcholine import
Parent terms: is a acetylcholine transport
Aspect: biological process
Evidence codes: IEA electronic annotation

Genes annotated directly (1):
- SLC18A3 (solute carrier family 18 member A3): involved in, IEA
